Organism: Mus musculus
Source: TFLink, small- and large-scale evidence (part 2 of 2)

Targets, continued:
Mosmo, Mospd3, Mpc1, Mpc2, Mpdu1, Mphosph10, Mphosph6, Mpp2, Mpp3, Mpp7, Mpped1, Mprip, Mpv17l2, Mpz, Mpzl2, Mpzl3, Mrap, Mrap2, Mras, Mrc2, Mri1, Mrm1, Mrm3, Mroh1, Mroh4,
Mroh8, Mrpl1, Mrpl14, Mrpl15, Mrpl17, Mrpl18, Mrpl21, Mrpl23, Mrpl24, Mrpl27, Mrpl28, Mrpl30, Mrpl32, Mrpl33, Mrpl34, Mrpl37, Mrpl38, Mrpl40, Mrpl41, Mrpl44, Mrpl47, Mrpl49, Mrpl51, Mrpl52, Mrpl53,
Mrpl57, Mrps10, Mrps12, Mrps18b, Mrps2, Mrps23, Mrps28, Mrps31, Mrps33, Mrps9, Mrrf, Mrtfa, Ms4a19, Ms4a4c, Ms4a6b, Msh3, Msh5, Msh6, Msi1, Msi2, Msl2, Msmb, Msrb3, Mst1, Mst1r,
Msx3, Mt3, Mta1, Mta2, Mta3, Mtch1, Mtcl2, Mtdh, Mterf3, Mtfr1l, Mtfr2, Mtg1, Mthfd1, Mthfd1l, Mthfd2, Mthfr, Mthfsd, Mtif3, Mtln, Mtmr2, Mtmr4, Mtmr6, Mtnd3, Mtnd4, Mtnd4l,
Mtnd5, Mtnd6, Mto1, Mtres1, Mtrf1l, Mtrr, Mtss1, Mtus1, Muc2, Muc3a, Muc4, Mul1, Mustn1, Mutyh, Mvb12b, Mvk, Mxd3, Mxd4, Mxi1, Mxra8, Myadml2, Mybbp1a, Mybl2, Mybpc1, Mycbp2,
Myd88, Myef2, Myg1, Myh10, Myh14, Myl7, Mylpf, Myo10, Myo18a, Myo18b, Myo19, Myo1b, Myo1c, Myo1h, Myo7a, Myom3, Mypop, Myrip, Myt1, Myt1l, Mzf1, Mzt1, Naa12, Naa15, Naa16,
Naa20, Naa38, Naa60, Naaladl1, Nab1, Nab2, Nabp1, Nabp2, Nadk2, Nadsyn1, Nae1, Nagk, Nagpa, Nanp, Nap1l4, Napa, Napb, Napepld, Napg, Napsa, Narf, Nars1, Nars2, Nat10, Nat8f1,
Nat8f3, Nat8f5, Nat9, Natd1, Naxd, Naxe, Nbas, Nbeal1, Nbr1, Ncapd2, Ncapg, Ncaph, Ncbp1, Ncbp2, Ncbp2as2, Ncbp3, Nccrp1, Ncf4, Nckipsd, Ncln, Ncmap, Ncoa2, Ncoa4, Ncor2, Ndc1,
Ndc80, Ndel1, Ndor1, Ndufa10, Ndufa11, Ndufa12, Ndufa3, Ndufa5, Ndufab1, Ndufaf2, Ndufaf5, Ndufb10, Ndufb2, Ndufb3, Ndufb5, Ndufb8, Ndufb9, Ndufc1, Ndufs3, Ndufs5, Ndufs7, Ndufv1, Ndufv2, Ndufv3, Necab2,
Necab3, Nectin2, Nedd9, Negr1, Neil1, Nek4, Nek8, Nek9, Nelfa, Nelfb, Nelfcd, Nemp1, Net1, Neurl4, Neurog1, Neurog3, Nfasc, Nfatc2, Nfe2l1, Nfia, Nfic, Nfix, Nfkb1, Nfkb2, Nfkbia,
Nfkbil1, Nfrkb, Nfs1, Nfu1, Nfya, Ngef, Nhlrc1, Nhsl1, Niban1, Nicn1, Nid2, Nif3l1, Nifk, Nim1k, Ninj1, Ninl, Nipa1, Nipa2, Nipsnap1, Nisch, Nit1, Nkain2, Nkapd1, Nkapl, Nktr,
Nle1, Nlgn1, Nlgn2, Nlk, Nlrx1, Nmb, Nme1, Nme2, Nme6, Nme7, Nmnat2, Nmrk1, Nmt2, Nnat, Noa1, Nob1, Nobox, Noc4l, Noct, Nod2, Nol4, Nol4l, Nol7, Nomo1, Nop10,
Nop16, Nop58, Nopchap1, Nos1ap, Notch1, Notch3, Notch4, Nox3, Noxa1, Npat, Npc1, Npff, Npffr1, Nphp4, Nphs2, Nploc4, Npm1, Nppc, Npr1, Npr2, Nprl2, Nptn, Nr1d1, Nr1h3, Nr2c1,
Nr2f2, Nr2f6, Nr5a1, Nr5a2, Nras, Nrbp1, Nrbp2, Nrdc, Nrg4, Nrxn3, Nsa2, Nsd2, Nsd3, Nsf, Nsfl1c, Nsmce1, Nsmce2, Nsmce4a, Nsmf, Nsrp1, Nsun5, Nsun6, Nt5c3b, Nt5dc1, Ntan1,
Nthl1, Ntmt1, Ntn3, Ntpcr, Nuak1, Nuak2, Nub1, Nubp1, Nucb1, Nucks1, Nucleolin, Nudcd2, Nudcd3, Nudt15, Nudt16, Nudt16l2, Nudt17, Nudt6, Nudt8, Nufip1, Nufip2, Numb, Nup153, Nup160, Nup188,
Nup35, Nup42, Nup54, Nup88, Nus1, Nvl, Nxf2, Nxpe3, Nxpe5, Nxph1, Nxph4, Nyap1, Oas3, Oasl1, Oasl2, Obscn, Ociad1, Ociad2, Odad1, Odad3, Odad4, Odf2, Oga, Ogdh, Ogfod2,
Ogfrl1, Olfm1, Olfml2a, Olfml2b, Omp, Opa1, Opa3, Opcml, Opn1sw, Optn, Or10a3, Or13a27, Or13p3, Or1n1b, Or2d4, Or2h1b, Or2t45, Or51aa5, Or51g2, Or52n4, Or5a1, Or5ak23, Or5m5, Or5t17, Or6c214,
Or6c38, Or6f2, Or7g26, Orai2, Orc5, Osbpl1a, Osbpl3, Osbpl5, Osbpl7, Osbpl9, Osgep, Osgin1, Osm, Ostf1, Ostm1, Otop1, Otub1, Otub2, Otud1, Otud4, Otud7b, Otulin, Otulinl, Ovca2, Oxa1l,
Oxnad1, Oxtr, P2rx2, P2rx3, P2rx4, P2rx5, P2rx7, P2ry14, P2ry6, P4ha2, P4hb, Pabpc1l, Pabpn1, Pabpn1l, Pacsin1, Pacsin3, Padi2, Pafah1b2, Pafah1b3, Paics, Paip2, Paip2b, Pak1ip1, Palb2, Pam16,
Pank1, Pank4, Panx1, Paox, Papola, Papolg, Paqr3, Pard3, Pard6a, Park7, Parn, Parp12, Parp14, Parp16, Parp4, Parvb, Pate2, Patl2, Patz1, Pax2, Pax6, Pax9, Paxbp1, Paxip1, Paxx,
Pbx2, Pcbp1, Pcbp3, Pcbp4, Pccb, Pcdh1, Pcdh15, Pcdh8, Pcgf1, Pcgf3, Pcid2, Pcif1, Pck2, Pclo, Pcmtd1, Pcmtd2, Pcnx3, Pcnx4, Pcolce, Pcyox1, Pcyox1l, Pcyt1a, Pcyt1b, Pcyt2, Pdap1,
Pdcd10, Pdcd1lg2, Pdcd2l, Pdcd6, Pdcl, Pdcl3, Pde11a, Pde3b, Pde4a, Pde4c, Pde4d, Pde4dip, Pde6b, Pde6d, Pde8a, Pde8b, Pdf, Pdgfc, Pdgfra, Pdia2, Pdia3, Pdik1l, Pdlim5, Pdpk1, Pdss1,
Pdss2, Pdxp, Pdzrn3, Pea15a, Peak1, Pebp1, Pef1, Pelp1, Pepd, Per1, Per2, Pex11a, Pex3, Pfas, Pfdn2, Pfdn4, Pfkfb2, Pfkfb4, Pfkl, Pfn2, Pfn4, Pgap3, Pgbd1, Pgbd5, Pgd,
Pgf, Pgghg, Pgm2, Pgpep1l, Pgs1, Phactr4, Phc2, Phc3, Phf1, Phf14, Phf19, Phf2, Phf20, Phf20l1, Phf21a, Phf21b, Phf23, Phf24, Phkb, Phlda1, Phldb1, Phlpp1, Phospho2, Phrf1, Phxr2,
Pi16, Pi4k2a, Pianp, Pias2, Pias3, Pias4, Piezo1, Piezo2, Pif1, Pigb, Pigc, Pigf, Pigl, Pigm, Pign, Pigo, Pigq, Pigr, Pigt, Pigu, Pigx, Pigyl, Pih1d2, Pik3ap1, Pik3c2a,
Pik3ca, Pik3cd, Pik3r1, Pik3r2, Pik3r4, Pik3r6, Pimreg, Pinlyp, Pinx1, Pip4p1, Pisd, Pitpna, Pitpnb, Pitpnm1, Pitpnm2, Pitpnm3, Pitrm1, Pitx2, Piwil4, Pkd1l1, Pkd1l2, Pkd2, Pkd2l2, Pkdcc, Pkib,
Pkn2, Pkn3, Pknox1, Pkp3, Pla1a, Pla2g12a, Pla2g15, Pla2g4b, Pla2g4e, Pla2g4f, Pla2g6, Pla2r1, Plaa, Plac8, Plag1, Plaur, Plcb4, Plcg1, Plch1, Plch2, Pld1, Plec, Plekha7, Plekhg5, Plekhj1,
Plekhm1, Plekhm2, Plekhm3, Plgrkt, Plin4, Plod3, Plpp5, Pls1, Plscr1, Plscr2, Plscr3, Pltp, Plxna1, Plxna3, Plxnb2, Plxnd1, Pmf1, Pmpcb, Pms2, Pnisr, Pnkd, Pnkp, Pnma1, Pnma8b, Pnn,
Pno1, Pnpla2, Pnpla7, Pnpla8, Pnpo, Podxl2, Pola2, Pold1, Pold3, Poldip3, Pole, Pole3, Pole4, Polg2, Polh, Poli, Polq, Polr1a, Polr1b, Polr1e, Polr1g, Polr2a, Polr2b, Polr2e, Polr2f,
Polr2i, Polr2j, Polr2k, Polr3b, Polr3c, Polr3d, Polr3g, Polr3gl, Pom121l2, Pomgnt1, Pomk, Pomp, Pomt1, Pop7, Popdc2, Pou2f1, Pou3f1, Pou6f1, Ppa2, Ppan, Ppdpf, Ppfia3, Ppfibp2, Ppib, Ppid,
Ppie, Ppih, Ppil1, Ppil2, Ppil4, Ppil6, Ppm1a, Ppm1d, Ppm1e, Ppm1f, Ppm1g, Ppm1j, Ppm1k, Ppme1, Ppp1cb, Ppp1cc, Ppp1r10, Ppp1r13b, Ppp1r13l, Ppp1r14b, Ppp1r15b, Ppp1r16b, Ppp1r1b, Ppp1r3g, Ppp1r42,
Ppp1r8, Ppp1r9b, Ppp2ca, Ppp2r1b, Ppp2r3c, Ppp2r3d, Ppp3ca, Ppp4r3b, Ppp5c, Pprc1, Pradc1, Pram1, Pramel12, Pramel23, Pramel6, Prc1, Prcd, Prcp, Prdm10, Prdm14, Prdm15, Prdm5, Prdm9, Prdx5, Prelid3a,
Prelid3b, Prepl, Prex1, Prkaa2, Prkab2, Prkacb, Prkag2, Prkag3, Prkar1a, Prkar1b, Prkar2a, Prkar2b, Prkcb, Prkcd, Prkcg, Prkcsh, Prkcz, Prkdc, Prkg1, Prkg2, Prkn, Prlr, Prmt2, Prmt5, Prmt7,
Prob1, Proca1, Prodh2, Prorp, Proser2, Prox2, Prpf3, Prpf39, Prpf40b, Prpf6, Prpf8, Prpsap2, Prr11, Prr12, Prr14l, Prr15, Prr23a3, Prr3, Prr5, Prr7, Prss16, Prss29, Prss44, Prss53, Prss57,
Prtn3, Prx, Prxl2a, Psapl1, Psat1, Psd2, Psd4, Psen1, Psen2, Psg19, Psg27, Psip1, Psma3, Psma5, Psma6, Psma7, Psmb10, Psmb2, Psmb3, Psmb9, Psmc2, Psmc3, Psmc3ip, Psmc5, Psmd1,
Psmd11, Psmd2, Psmd5, Psmd9, Psme3ip1, Psme4, Pstpip1, Ptcd3, Ptch1, Ptdss1, Pten, Ptgdr2, Ptger1, Ptger4, Ptges, Ptges2, Ptges3l, Ptgir, Ptgis, Ptk6, Ptma, Ptms, Ptov1, Ptp4a1, Ptp4a2,
Ptpa, Ptpn1, Ptpn22, Ptpn23, Ptpra, Ptprc, Ptprd, Ptprf, Ptprj, Ptpru, Ptrh1, Ptrhd1, Pttg1ip, Pum2, Purg, Pus1, Pus7, Pvr, Pwp1, Pwwp2a, Pwwp3a, Pxdc1, Pxk, Pxn, Pycr2,
Pygb, Pygl, Pygo2, Qars1, Qng1, Qtman, Qtrt2, R3hcc1, R3hcc1l, R3hdm1, R3hdm2, R3hdm4, Rab11fip4, Rab13, Rab15, Rab21, Rab26, Rab27a, Rab2b, Rab30, Rab32, Rab34, Rab36, Rab3a, Rab3d,
Rab3il1, Rab40c, Rab43, Rab44, Rab5if, Rab6a, Rab6b, Rab7, Rab7b, Rabac1, Rabep2, Rabepk, Rabgap1, Rabgap1l, Rabgef1, Rabl2, Rabl3, Rabl6, Rac3, Rack1, Rad23b, Rad50, Rad51ap1, Rad51c, Rad54b,
Rad54l, Rad9b, Radil, Rai1, Ralb, Ralgapa2, Ralgds, Ramp2, Ran, Ranbp10, Ranbp2, Rap1gap, Rap1gds1, Rap2a, Rapgef1, Rapgef3, Rapgef4, Rapgefl1, Raph1, Rapsn, Rara, Rasa4, Rasal1, Rasal3, Rasd2,
Rasgrp1, Rasgrp2, Rasgrp4, Rasl12, Rasl2-9, Rassf1, Rassf6, Rassf7, Rb1, Rb1cc1, Rbbp4, Rbbp6, Rbbp9, Rbfox2, Rbfox3, Rbl1, Rbm12, Rbm12b2, Rbm15, Rbm17, Rbm18, Rbm25, Rbm38, Rbm47, Rbm48,
Rbm4b, Rbm5, Rbm6, Rbm7, Rbpj, Rbpms, Rbsn, Rcbtb2, Rccd1, Rce1, Rchy1, Rcn2, Rcn3, Rcor3, Rd3l, Rdh16, Rdh5, Rdh8, Rdh9, Rdm1, Rdx, Rec114, Reck, Recql5, Relch,
Rell2, Reln, Ren1, Retn, Retreg1, Retreg2, Retreg3, Retsat, Rev1, Rexo4, Rfc5, Rftn2, Rfx2, Rgs10, Rgs12, Rgs14, Rgs3, Rgs7bp, Rgs9, Rhbdd1, Rhbdl1, Rhbdl2, Rhbg, Rheb, Rhebl1,
Rhoa, Rhobtb1, Rhobtb2, Rhot2, Rhpn2, Ric8a, Riiad1, Rilpl1, Rint1, Riok1, Riox2, Ripk4, Ripor1, Ripor2, Ripor3, Ripply2, Rita1, Rlf, Rmdn1, Rmdn3, Rmnd5a, Rmnd5b, Rnase12, Rnase4, Rnase6,
Rnaseh1, Rnaseh2a, Rnaseh2c, Rnasek, Rnaset2a, Rnaset2b, Rnd1, Rnd2, Rnf11, Rnf114, Rnf123, Rnf130, Rnf135, Rnf139, Rnf141, Rnf144b, Rnf157, Rnf166, Rnf167, Rnf168, Rnf182, Rnf183, Rnf187, Rnf20, Rnf208,
Rnf213, Rnf220, Rnf25, Rnf31, Rnf32, Rnf38, Rnf40, Rnf41, Rnf43, Rnf44, Rnf5, Rnf7, Rnf8, Rnft1, Rnft2, Rnh1, Rnls, Rnmt, Rnpep, Rock1, Rogdi, Romo1, Ropn1l, Rpa1, Rpa3,
Rpain, Rpap1, Rpap2, Rpf1, Rpf2, Rpgrip1, Rpgrip1l, Rph3a, Rpia, Rpl10a, Rpl11, Rpl13, Rpl13a, Rpl15, Rpl18, Rpl18a, Rpl19, Rpl22l1, Rpl26, Rpl27, Rpl27a, Rpl28, Rpl3, Rpl30, Rpl35a,
Rpl36a, Rpl37a, Rpl4, Rpl5, Rpl6, Rpl7a, Rpl7l1, Rpl9, Rplp0, Rplp2, Rpn2, Rpp38, Rprd1a, Rprd2, Rps12, Rps13, Rps14, Rps15, Rps15a, Rps19, Rps19bp1, Rps20, Rps21, Rps27, Rps5,
Rps6ka1, Rps6ka4, Rps6kc1, Rps8, Rptor, Rpusd4, Rragc, Rragd, Rras, Rrbp1, Rreb1, Rrm2, Rrm2b, Rrn3, Rrp1, Rrp15, Rrp1b, Rrp7a, Rrp9, Rsad1, Rsf1, Rsph10b, Rsph3a, Rsph4a, Rsph6a,
Rspry1, Rsrc1, Rsrp1, Rtel1, Rtf1, Rtn3, Rundc1, Rundc3b, Runx1t1, Runx3, Rusc2, Rusf1, Rwdd1, Rwdd2b, Rwdd3, Rxrb, Rxrg, Ryk, Ryr1, S100a6, Saa1, Saal1, Sack1a, Sack1g, Sae1,
Safb, Safb2, Samd13, Samd15, Samd4, Samd8, Sap30l, Sapcd1, Sar1a, Saraf, Sardh, Sars2, Sart3, Sass6, Satb1, Satb2, Scaf1, Scaf11, Scai, Scamp1, Scand1, Scap, Scarb1, Scarb2, Scarf2,
Scd1, Scd2, Scd3, Scfd1, Scfd2, Scgb1c1, Scly, Scml4, Scn5a, Scnm1, Sco2, Scp2, Scrib, Scrn1, Scrn3, Scrt1, Scx, Scyl1, Scyl2, Sdad1, Sdc1, Sdcbp, Sdcbp2, Sdccag8, Sde2,
Sdf4, Sdha, Sdhaf3, Sdhb, Sdhc, Sdhd, Sdk1, Sdk2, Sdr39u1, Sdr42e1, Sds, Sec11a, Sec22b, Sec23b, Sec24a, Sec24b, Sec24c, Sec31a, Sec61a1, Sec61a2, Sec61b, Sec61g, Sec63, Secisbp2, Seh1l,
Selenbp1, Selenbp2, Selenof, Selenoh, Selenoi, Selenom, Selenos, Selenov, Selp, Selplg, Sema3b, Sema3f, Sema3g, Sema4a, Sema4c, Sema4g, Sema6c, Sema6d, Senp5, Senp8, Sephs1, Septin1, Septin2, Septin4, Septin6,
Septin7, Septin9, Serbp1, Sergef, Serhl, Serinc1, Serp1, Serp2, Serpina1e, Serpina1f, Serpinb6b, Serpine1, Serpini1, Sertad2, Sertad3, Sesn1, Setd2, Setd5, Setd7, Setdb2, Sez6, Sez6l2, Sf1, Sf3b2, Sf3b6,
Sfi1, Sfmbt2, Sfpq, Sfr1, Sfrp2, Sfswap, Sft2d2, Sfxn1, Sfxn5, Sgca, Sgf29, Sgip1, Sgk1, Sgms1, Sgo1, Sgpl1, Sgsh, Sgsm3, Sh2b3, Sh2d2a, Sh2d3c, Sh2d5, Sh3bgrl2, Sh3bp1, Sh3bp5,
Sh3gl1, Sh3glb2, Sh3rf2, Sh3rf3, Sh3tc1, Sh3tc2, Sh3yl1, Shank1, Sharpin, Shb, Shc1, Shc4, Shcbp1l, Shfl, Shisa5, Shkbp1, Shpk, Shtn1, Sidt1, Sidt2, Siglec1, Siglecg, Sigmar1, Sik3, Sike1,
Sim1, Sim2, Sin3b, Sipa1l1, Sipa1l2, Sipa1l3, Sir2l1, Siral2, Sirt2, Sirt3, Sirt6, Sirt7, Six4, Six5, Ska2, Ska3, Skap1, Ski, Skic2, Sla, Sla2, Slain1, Slamf6, Slbp, Slc11a1,
Slc11a2, Slc12a4, Slc12a5, Slc12a6, Slc12a8, Slc12a9, Slc13a5, Slc15a3, Slc16a2, Slc17a5, Slc17a9, Slc18a1, Slc19a1, Slc19a2, Slc1a1, Slc1a2, Slc1a5, Slc1a6, Slc22a14, Slc22a15, Slc22a21, Slc22a23, Slc25a1, Slc25a11, Slc25a16,
Slc25a19, Slc25a21, Slc25a22, Slc25a23, Slc25a27, Slc25a28, Slc25a3, Slc25a30, Slc25a36, Slc25a38, Slc25a40, Slc25a42, Slc25a5, Slc25a51, Slc25a54, Slc26a1, Slc26a11, Slc26a8, Slc27a2, Slc28a1, Slc29a1, Slc29a2, Slc29a4, Slc2a1, Slc2a3,
Slc2a4, Slc2a6, Slc2a9, Slc30a1, Slc30a3, Slc30a6, Slc30a7, Slc30a9, Slc31a2, Slc33a1, Slc35a3, Slc35a4, Slc35e2, Slc35g3, Slc36a1, Slc38a10, Slc38a3, Slc38a6, Slc38a7, Slc38a8, Slc38a9, Slc39a11, Slc39a13, Slc39a14, Slc39a3,
Slc39a6, Slc39a7, Slc41a2, Slc43a1, Slc44a3, Slc45a1, Slc46a3, Slc4a5, Slc4a7, Slc4a8, Slc50a1, Slc52a2, Slc5a2, Slc5a4b, Slc5a5, Slc5a8, Slc60a2a, Slc60a2b, Slc66a2, Slc66a3, Slc6a12, Slc6a15, Slc6a16, Slc6a17, Slc6a21,
Slc6a9, Slc71a2, Slc7a5, Slc7a6os, Slc7a8, Slc8b1, Slc9a1, Slc9a9, Slc9d1, Slco3a1, Slco5a1, Slco6c1, Slf2, Slfn2, Slfn8, Slirp, Slit2, Slitrk5, Slk, Slmap, Slpi, Slurp1, Slx1b, Slx4, Slx4ip,
Slx9, Smad4, Smad6, Smap1, Smarca5, Smarcal1, Smarcb1, Smarcc1, Smarcd3, Smc1b, Smchd1, Smco2, Smco4, Smdt1, Smg6, Smg8, Smg9, Smim1, Smim11, Smim12, Smim13, Smim14, Smim17, Smim26, Smim33,
Smim5, Smim7, Smn1, Smpd1, Smpd2, Smpdl3b, Smtn, Smu1, Smyd4, Smyd5, Snai1, Snai3, Snap47, Snapc1, Snapc2, Snapc3, Snd1, Snrk, Snrnp200, Snrnp25, Snrnp70, Snrpa, Snrpa1, Snrpc, Snrpd3,
Sntg1, Snu13, Snupn, Snx1, Snx11, Snx15, Snx17, Snx18, Snx2, Snx24, Snx29, Snx5, Snx8, Soat1, Soat2, Sobp, Socs4, Socs7, Sohlh2, Son, Sorbs2, Sorl1, Sox14, Sox30, Sox9,
Sp1, Sp140l2, Sp2, Sp3, Sp6, Spaca3, Spaca6, Spaca7, Spaca7b, Spag1, Spag4, Spag5, Spag6, Spag7, Spart, Spata13, Spata31d1e, Spata31e2, Spata33, Spata6l, Spata9, Spdl1, Spdye4b, Specc1, Spef2,
Spg11, Spg7, Sphk2, Spice1, Spin1, Spindoc, Spink2, Spint2, Spint5, Spmip6, Spns2, Spns3, Spo11, Spock2, Spop, Spout1, Sppl2a, Sppl2b, Sppl3, Spred1, Spred3, Sprr2j-ps, Sprtn, Spry1, Spry4,
Spryd3, Spryd4, Spsb1, Spsb2, Spsb3, Sptbn1, Sptbn4, Sptlc1, Sqstm1, Sra1, Srcap, Srebf1, Srek1ip1, Srm, Srms, Srp68, Srp9, Srpra, Srr, Srrm2, Srrm3, Srrt, Srsf10, Srsf2, Srsf4,
Srsf5, Srsf9, Srxn1, Ssbp2, Ssbp3, Ssbp4, Ssc4d, Ssmem1, Sspn, Ssr2, Ssr3, Ssrp1, Ssu72, Ssx2ip, St13, St3gal2, St3gal5, St3gal6, St6galnac2, St6galnac4, St6galnac6, St7, St8sia4, St8sia6, Stab1,
Stac3, Stag1, Stam, Stambpl1, Stap2, Stard10, Stard4, Stard5, Stard6, Stard7, Stat6, Stau1, Steap3, Stim1, Stip1, Stk10, Stk11, Stk11ip, Stk16, Stk35, Stk36, Stk4, Stk40, Stkld1, Stoml2,
Ston1, Ston2, Stpg2, Stpg3, Strada, Strbp, Strc, Stt3a, Stum, Stx11, Stx16, Stx18, Stx1a, Stx4a, Stx5a, Stx8, Stxbp1, Stxbp2, Stxbp4, Stxbp5l, Styx, Styxl1, Sufu, Sugp1, Sugp2,
Sugt1, Sult2b1, Sult6b1, Sumf2, Sumo1, Sumo2, Supt5, Supt6, Surf1, Surf2, Surf4, Surf6, Susd4, Suv39h1, Suz12, Sv2a, Svbp, Svopl, Swsap1, Swt1, Syde1, Syf2, Syk, Sympk, Syn3,
Syncrip, Syne2, Syngap1, Syngr1, Syngr2, Syngr3, Synj2, Synpr, Synrg, Syt17, Syt7, Syvn1, Szt2, Tacc2, Tada3, Taf10, Taf12, Taf1a, Taf1b, Taf3, Taf6l, Tagln2, Tal1, Taldo1, Tamalin,
Tamm41, Tanc1, Tango2, Taok1, Taok2, Taok3, Tap1, Tap2, Tapbp, Tapt1, Tarbp2, Tardbp, Tars2, Tasp1, Tatdn2, Tax1bp1, Tbata, Tbc1d1, Tbc1d10b, Tbc1d12, Tbc1d13, Tbc1d14, Tbc1d16, Tbc1d17, Tbc1d20,
Tbc1d22a, Tbc1d24, Tbc1d31, Tbc1d32, Tbc1d7, Tbc1d9, Tbc1d9b, Tbcb, Tbcd, Tbce, Tbcel, Tbkbp1, Tbl3, Tbp, Tbrg1, Tbrg4, Tbx21, Tbx4, Tc2n, Tcaf1, Tcaf2, Tcam1, Tcea2, Tceal1, Tceal3,
Tceal9, Tcf12, Tcf23, Tcf3, Tcf4, Tcf7, Tchp, Tcirg1, Tcn2, Tcof1, Tcp1, Tcp11, Tctn1, Tdg, Tdo2, Tdp1, Tdp2, Tdrd3, Tdrd7, Tead2, Tead3, Tec, Tecpr1, Tecpr2, Tedc1,
Tedc2, Tekt1, Telo2, Tenm2, Tent4a, Tepsin, Terb1, Terf1, Tes, Tesk1, Tet3, Tex10, Tex14, Tex22, Tex264, Tex30, Tex9, Tfam, Tfap2c, Tfap2e, Tfb1m, Tfcp2l1, Tfdp2, Tfe3, Tfeb,
Tff1, Tfg, Tfip11, Tfpi, Tfr2, Tfrc, Tg, Tgds, Tgfa, Tgfb1, Tgfb2, Tgfb3, Tgfbr2, Tgfbr3, Tgm2, Tgm4, Thap1, Thap12, Thbd, Them6, Thg1l, Thoc6, Thop1, Thsd1, Thumpd2,
Thumpd3, Thyn1, Tial1, Tiam2, Ticam1, Tifa, Tigar, Tigd3, Tigd5, Timcc, Timd4, Timm10, Timm17a, Timm21, Timm22, Timm23, Timm29, Timm44, Timm8b, Tiprl, Tirap, Tjp2, Tkt, Tlcd2, Tlcd3a,
Tlcd3b, Tlcd4, Tle1, Tle2, Tle3, Tle4, Tle6, Tlr11, Tlr6, Tlr9, Tm2d1, Tm6sf1, Tm7sf2, Tm7sf3, Tm9sf2, Tm9sf3, Tmbim4, Tmc2, Tmc8, Tmcc1, Tmcc2, Tmcc3, Tmco1, Tmco5a, Tmco6,
Tmed5, Tmem11, Tmem115, Tmem117, Tmem119, Tmem120a, Tmem126a, Tmem132c, Tmem135, Tmem147, Tmem154, Tmem161a, Tmem163, Tmem165, Tmem167b, Tmem168, Tmem175, Tmem177, Tmem179b, Tmem18, Tmem184c, Tmem19, Tmem191, Tmem201, Tmem208,
Tmem209, Tmem218, Tmem219, Tmem222, Tmem229b, Tmem268, Tmem35b, Tmem37, Tmem38a, Tmem39a, Tmem40, Tmem41a, Tmem42, Tmem43, Tmem44, Tmem50a, Tmem53, Tmem54, Tmem63a, Tmem63b, Tmem79, Tmem80, Tmem86a, Tmem87b, Tmem94,
Tmem97, Tmie, Tmigd3, Tmod4, Tmprss3, Tmt1b, Tmtc4, Tnfaip8, Tnfrsf13c, Tnfrsf18, Tnfrsf1a, Tnfrsf1b, Tnfrsf22, Tnfrsf23, Tnfrsf4, Tnfrsf9, Tnfsf10, Tnfsf11, Tnik, Tnip1, Tnni1, Tnni2, Tnni3, Tnnt1, Tnpo1,
Tnpo3, Tnrc6c, Tns1, Tns3, Tns4, Tnxb, Tob1, Tob2, Toe1, Tollip, Tom1l2, Tomm5, Tomm70a, Top1, Top1mt, Top3b, Topbp1, Tor1a, Tor1aip1, Tor1aip2, Tor2a, Tor3a, Tox, Tox2, Tox4,
Tpd52, Tpd52l2, Tpgs2, Tph1, Tpmt, Tpp1, Tpp2, Tprn, Tpsg1, Tpst1, Tpx2, Tradd, Traf1, Traf5, Traf7, Trafd1, Traip, Traj49, Traj50, Trak2, Trap1, Trappc10, Trappc11, Trappc13, Trappc2l,
Trappc3, Trappc8, Trappc9, Trbv12-2, Trbv16, Trdc, Trex1, Trf, Trib3, Trim11, Trim12c, Trim2, Trim23, Trim24, Trim27, Trim28, Trim32, Trim35, Trim36, Trim41, Trim44, Trim46, Trim56, Trim59, Trim68,
Trim7, Trio, Triobp, Trip11, Trip13, Trip4, Trmo, Trmt10b, Trmt10c, Trmt112, Trmt13, Trmt1l, Trmt2a, Trmt5, Trmt61a, Troap, Trp53, Trp53bp1, Trp53i13, Trp73, Trpc4ap, Trpm2, Trpm5, Trpm7, Trpm8,
Trrap, Tsc2, Tsc22d1, Tsc22d2, Tsc22d4, Tsen15, Tsen2, Tsen34, Tsen54, Tsfm, Tsku, Tsnax, Tsnaxip1, Tspan10, Tspan18, Tspan2, Tspan3, Tspan32, Tspan5, Tspo, Tspoap1, Tspyl5, Tsr1, Tsr3, Tssk3,
Tstd2, Ttbk1, Ttbk2, Ttc13, Ttc16, Ttc17, Ttc21a, Ttc22, Ttc24, Ttc34, Ttc38, Ttc39b, Ttc41, Ttc5, Ttk, Ttll10, Ttll12, Ttll2, Ttll5, Ttll9, Ttyh1, Ttyh2, Ttyh3, Tuba1b, Tuba3a,
Tuba4a, Tubb2a, Tubb5, Tube1, Tubg2, Tubgcp3, Tubgcp5, Tubgcp6, Tulp4, Tut1, Tut4, Tvp23b, Twf1, Twist1, Txn2, Txndc11, Txndc5, Txndc9, Txnrd2, Txnrd3, Tyms, Tyro3, Tyrobp, Tyw1, Tyw5,
U2af1, U2surp, U90926, Uaca, Uap1l1, Uba2, Uba6, Uba7, Ubald1, Ubap2, Ubap2l, Ubc, Ube2e2, Ube2f, Ube2l3, Ube2m, Ube2n, Ube2o, Ube2q1, Ube2q2, Ube2v1, Ube3b, Ube3d, Ube4b, Ubiad1,
Ubl4b, Ubl5, Ubl7, Ublcp1, Ubn1, Ubn2, Ubqln4, Ubr3, Ubr4, Ubr7, Ubtd1, Ubtd2, Ubxn8, Uchl5, Uckl1, Ufm1, Ufsp1, Uggt2, Uhmk1, Uhrf1, Ulk1, Umad1, Unc119b, Unc13a, Unc45b,
Unc50, Unc5a, Unc79, Uncx, Unk, Upf1, Upf2, Upf3a, Upk1a, Upk1b, Upk2, Upk3b, Upk3bl, Upp1, Uqcc1, Uqcc4, Uqcr10, Uqcr11, Uqcrc1, Uqcrc2, Uqcrfs1, Uqcrq, Urb2, Urm1, Uroc1,
Usf2, Usp10, Usp12, Usp14, Usp18, Usp19, Usp20, Usp22, Usp24, Usp28, Usp3, Usp30, Usp33, Usp34, Usp35, Usp36, Usp37, Usp38, Usp42, Usp48, Usp5, Usp53, Usp6nl, Usp8, Uspl1,
Utf1, Utp11, Utp25, Utp3, Uvssa, Uxs1, Vamp2, Vangl2, Vapb, Vars1, Vars2, Vav3, Vcpkmt, Vdac1, Vdac2, Vdr, Vegfa, Vegfb, Veph1, Vezf1, Vgll4, Vhl, Vill, Vim, Vipas39,
Vkorc1l1, Vldlr, Vma12, Vma22, Vmac, Vmn1r232, Vmn1r4, Vmp1, Vpreb1a, Vps13b, Vps13d, Vps16, Vps25, Vps26a, Vps28, Vps35, Vps35l, Vps37b, Vps39, Vps4b, Vps51, Vps53, Vps54, Vps8, Vps9d1,
Vrk3, Vrtn, Vsx2, Vti1a, Vwa2, Vwa3b, Vwa5b2, Wac, Wars1, Wars2, Wasf1, Wasf2, Washc1, Washc3, Washc4, Washc5, Wbp1, Wdfy1, Wdfy2, Wdr1, Wdr11, Wdr12, Wdr18, Wdr19, Wdr24,
Wdr25, Wdr26, Wdr31, Wdr36, Wdr37, Wdr38, Wdr4, Wdr44, Wdr45b, Wdr5, Wdr5b, Wdr62, Wdr73, Wdr76, Wdr77, Wdr90, Wdr93, Wee1, Wfdc10, Wfdc3, Wfikkn1, Whr1, Whrn, Wif1, Wipf2,
Wipf3, Wipi1, Wipi2, Wnk1, Wnk4, Wnt5b, Wnt7b, Wnt9b, Wrap53, Wrn, Wrnip1, Wsb1, Wscd2, Wwox, Xaf1, Xpo5, Xpo6, Xpo7, Xrcc1, Xrcc3, Xrcc4, Xrcc6, Xrn1, Xtbd1, Xxylt1,
Xylt2, Yae1d1, Yaf2, Yars1, Yars2, Ybx1, Ydjc, Yeats4, Yes1, Yif1a, Yipf2, Yipf6, Yju2b, Ylpm1, Yme1l1, Yod1, Ypel3, Ythdc1, Ythdf3, Ywhag, Ywhah, Ywhaq, Ywhaz, Zan, Zbed4,
Zbp1, Zbtb11, Zbtb14, Zbtb17, Zbtb18, Zbtb20, Zbtb25, Zbtb26, Zbtb34, Zbtb37, Zbtb38, Zbtb40, Zbtb41, Zbtb44, Zbtb45, Zbtb46, Zbtb48, Zbtb49, Zbtb5, Zbtb6, Zbtb7b, Zbtb8b, Zbtb8os, Zbtb9, Zc3h13,
Zc3h15, Zc3h18, Zc3h3, Zc3h6, Zc3h7a, Zc3h7b, Zc3hav1, Zcchc10, Zcchc14, Zcchc17, Zcchc24, Zcchc3, Zcchc8, Zcchc9, Zcwpw1, Zdhhc12, Zdhhc16, Zdhhc18, Zdhhc21, Zdhhc23, Zdhhc4, Zdhhc7, Zdhhc8, Zeb1, Zeb2,
Zfand2a, Zfand4, Zfp1, Zfp11, Zfp110, Zfp113, Zfp119b, Zfp12, Zfp128, Zfp146, Zfp157, Zfp160, Zfp184, Zfp207, Zfp236, Zfp248, Zfp260, Zfp263, Zfp266, Zfp27, Zfp280c, Zfp282, Zfp286, Zfp3, Zfp30,
Zfp316, Zfp329, Zfp341, Zfp346, Zfp354c, Zfp358, Zfp362, Zfp367, Zfp369, Zfp382, Zfp384, Zfp385a, Zfp398, Zfp40, Zfp407, Zfp414, Zfp420, Zfp428, Zfp445, Zfp456, Zfp457, Zfp459, Zfp467, Zfp472, Zfp473,
Zfp493, Zfp507, Zfp51, Zfp512, Zfp512b, Zfp513, Zfp516, Zfp523, Zfp524, Zfp526, Zfp532, Zfp536, Zfp551, Zfp553, Zfp560, Zfp568, Zfp58, Zfp583, Zfp593os, Zfp597, Zfp599, Zfp60, Zfp607b, Zfp619, Zfp62,
Zfp623, Zfp638, Zfp644, Zfp65, Zfp652, Zfp655, Zfp661, Zfp663, Zfp667, Zfp672, Zfp687, Zfp689, Zfp696, Zfp703, Zfp706, Zfp709, Zfp715, Zfp738, Zfp740, Zfp747l1, Zfp758, Zfp759, Zfp760, Zfp763, Zfp764l1,
Zfp770, Zfp786, Zfp788, Zfp790, Zfp791, Zfp808, Zfp809, Zfp81, Zfp819, Zfp82, Zfp825, Zfp827, Zfp830, Zfp84, Zfp866, Zfp868, Zfp874b, Zfp90, Zfp92, Zfp938, Zfp940, Zfp943, Zfp948, Zfp950, Zfp958,
Zfp959, Zfp988, Zfpm1, Zfr, Zfr2, Zfyve16, Zfyve19, Zfyve21, Zfyve27, Zgpat, Zic4, Zkscan16, Zkscan3, Zmat4, Zmat5, Zmiz1, Zmpste24, Zmym1, Zmym3, Zmym5, Zmym6, Zmynd11, Zmynd19, Zmynd8, Zng1,
Znrf3, Zpbp2, Zrsr2-ps1, Zscan2, Zscan22, Zswim5, Zwilch, Zxdc, Zzef1, Zzz3

Transcription factor: Nbn (nibrin)
